Organism: Homo sapiens
Source: Harmonizome dataset Pathway Commons Protein-Protein Interactions
Set type: interacting protein
Association: protein-protein associations from low-throughput or high-throughput protein-protein interaction data
Measurement: association by data aggregation

Genes (266):
FRYL, EIF2AK4, DDR1, IGF1R, PXN, EFNA5, ADCK1, CSNK2A2, PRKAA1, PTK2, FGFR1, NRAS, CBL, PSENEN, SIK3, CDK3, CDK1, RPS6KA2, CAMK2B, DOK2, PHKG2, MARK3, MAP3K11, PLK1, NEK11,
SGK1, UBC, MARK4, YES1, GRAMD1A, EIF2AK1, PAK2, C2CD5, CDK12, PIK3R2, CSNK1G2, SACK1A, ABL1, MLLT1, PAK3, PIK3CA, MAPK6, RPS6KA3, ANXA2, DVL2, MELK, DVL3, PRKCA, NQO2, BMP2K,
NHERF1, MAPK9, ATR, JAK1, GAK, PIP5K1B, ABL2, PRKD2, CAMK2A, FYN, BTK, MNAT1, RPS6KA4, RPS6KA6, AP2B1, TBKBP1, MAPK15, LIMK2, PDGFRB, GAPVD1, ANP32A, ANAPC7, DCTPP1, PRKCB, PIK3R3,
ACOX3, NEK9, HRAS, ACTN4, SYK, TRIM28, TESK2, MAP3K7, SHC1, MAP4K4, EPHA7, MTOR, PLK4, VAV3, PTK2B, NLK, SEC16A, EPHA5, GRIN2B, EPHB2, GIT1, JAK2, ACVR2B, AZI2, HRNR,
EPHA2, APH1A, PDHA1, BLK, SSB, TGFBR1, DYRK1A, ADK, TBK1, CDK2, TAOK1, PIK3C2A, DOK1, PAK1, CDK5, DNMT3B, CSNK1G1, AURKA, LYN, CAMK2D, PKMYT1, TNK2, HCK, EPHB3, PIP5K1C,
AFF4, AHRR, VAV2, TMX1, PAK4, WEE1, AURKB, MAP4K2, LCK, ATP5F1C, EIF3J, MMP9, MAPK3, ATF2, MAP4K5, CAD, NCK1, AP2M1, HSP90AB1, ANAPC5, LSM14A, RIPK2, PRKAB2, MYL12A, PIP4K2C,
PSEN2, CSNK1G3, ACVR1, CSNK2B, PIK3CD, PIK3C3, TIAM1, KIT, ATM, MMP2, TEC, COQ8A, EFNB1, PIK3CB, SPEG, PIK3R1, TTN, ADAM28, CSNK1D, GFPT1, AAK1, CCNH, PIP5K1A, HSP90AA1, TANK,
NCSTN, TAOK3, GRB7, MAP3K3, FER, MAP3K2, TMEM94, BMPR1A, PIK3CG, CSK, PKN3, BRD4, EFNB2, PIP4K2B, CDK7, SIK2, PIK3C2B, CDK9, CSNK1E, CLK1, GRB10, CSNK1A1, HIPK1, GSK3B, SDC2,
CAMK2G, ULK3, TNIK, MAP2K2, SRC, TNFRSF14, ROCK2, FES, PDPK1, ALPK3, FGR, MAPK1, BRD3, PTPN18, PRKCD, PTPN13, EFNA1, TUBA1B, BRAF, MARK2, EFNB3, EPHB6, SRRM2, MAP2K1, GSK3A,
G3BP1, STK16, GRB2, LIMK1, RPS6KA1, PRKDC, PKN1, AP2A1, ATP5F1A, ACP1, CSNK1A1L, PRKCG, CAMKK2, PRKAB1, INSR, ATAD3B, TNK1, DCK, DVL1, CDC42, RAC1, MAPK14, ARAF, PRKCQ, ATP5F1B,
MAP3K4, APH1B, NTRK1, EPHB4, ACTB, CRK, TYK2, PIP4K2A, PTEN, PDE4A, NCK2, CSNK2A1, ALDOA, SLK, INPPL1, ACVR1B

Set: EPHB1
EPH receptor B1. Ephrin receptors and their ligands, the ephrins, mediate numerous developmental processes, particularly in the nervous system. Based on their structures and sequence relationships, ephrins are divided into the ephrin-A (EFNA) class, which are anchored to the membrane by a glycosylphosphatidylinositol linkage, and the ephrin-B (EFNB) class, which are transmembrane proteins. The Eph family of receptors are divided into 2 groups based on the similarity of their extracellular domain sequences and their affinities for binding ephrin-A and ephrin-B ligands. Ephrin receptors make up the largest subgroup of the receptor tyrosine kinase (RTK) family. The protein encoded by this gene is a receptor for ephrin-B family members. [provided by RefSeq, Jul 2008] (NCBI Entrez Gene Database, 2047)
Link: http://www.ncbi.nlm.nih.gov/gene/2047
